Fanconi renotubular syndrome 2
Rattus norvegicus, Rat Genome Database disease ontology annotations

A Fanconi syndrome that has material basis in homozygous mutation in the SLC34A1 gene on chromosome 5q35.

Identifier: DOID:0080758
Synonyms: FRTS2
Parent terms: is a autosomal recessive disease; is a Fanconi syndrome
Evidence codes: ISO sequence orthology

Genes annotated directly (1):
- Slc34a1 (solute carrier family 34 member 1): ISO from OMIM; ISO from ClinVar PMID:16199547
